microRNA set: SEC14L4
Species: Homo sapiens
Database: miEAA, miRTarBase mature

microRNAs (61):
hsa-miR-1193 hsa-miR-122-5p hsa-miR-1267 hsa-miR-129-5p hsa-miR-136-5p hsa-miR-143-5p hsa-miR-150-5p hsa-miR-153-5p hsa-miR-155-3p hsa-miR-186-3p hsa-miR-192-3p hsa-miR-2392 hsa-miR-2467-3p hsa-miR-3135b hsa-miR-335-5p hsa-miR-3652 hsa-miR-367-5p hsa-miR-3678-3p hsa-miR-3692-5p hsa-miR-370-3p hsa-miR-3919 hsa-miR-3925-5p hsa-miR-432-5p hsa-miR-4423-5p hsa-miR-4430
hsa-miR-4686 hsa-miR-4695-3p hsa-miR-4731-5p hsa-miR-4738-5p hsa-miR-4776-3p hsa-miR-4999-3p hsa-miR-504-3p hsa-miR-505-5p hsa-miR-5089-5p hsa-miR-512-5p hsa-miR-548av-3p hsa-miR-5589-5p hsa-miR-564 hsa-miR-5693 hsa-miR-5698 hsa-miR-619-5p hsa-miR-628-5p hsa-miR-6499-3p hsa-miR-6501-5p hsa-miR-6506-5p hsa-miR-6736-3p hsa-miR-6778-3p hsa-miR-6787-3p hsa-miR-6790-3p hsa-miR-6801-3p
hsa-miR-6810-3p hsa-miR-6821-3p hsa-miR-6828-3p hsa-miR-6843-3p hsa-miR-6848-3p hsa-miR-6874-5p hsa-miR-6893-3p hsa-miR-744-3p hsa-miR-767-3p hsa-miR-891a-3p hsa-miR-93-3p
